Organism: Homo sapiens
Source: Human Phenotype Ontology gene annotations

Genes with this phenotype in their diseases (38):
- APOE (apolipoprotein E): Alzheimer disease 4 (OMIM:606889)
- ATP10A (ATPase phospholipid transporting 10A (putative)): Angelman syndrome due to imprinting defect in 15q11-q13 (ORPHA:411515, occasional)
- CAMK2A (calcium/calmodulin dependent protein kinase II alpha): intellectual developmental disorder, autosomal dominant 53 (OMIM:617798, 1/14)
- CDKL5 (cyclin dependent kinase like 5): CDKL5-deficiency disorder (ORPHA:505652, frequent)
- CDON (cell adhesion associated, oncogene regulated): Semilobar holoprosencephaly (ORPHA:220386, frequent); Midline interhemispheric variant of holoprosencephaly (ORPHA:93926, frequent); Lobar holoprosencephaly (ORPHA:93924, frequent); 1 more
- CRIPTO (cripto, EGF-CFC family member): Semilobar holoprosencephaly (ORPHA:220386, frequent); Midline interhemispheric variant of holoprosencephaly (ORPHA:93926, frequent); Lobar holoprosencephaly (ORPHA:93924, frequent); 1 more
- CSNK1D (casein kinase 1 delta): advanced sleep phase syndrome 2 (OMIM:615224)
- DHCR7 (7-dehydrocholesterol reductase): Smith-Lemli-Opitz syndrome (OMIM:270400)
- DISP1 (dispatched RND transporter family member 1): Semilobar holoprosencephaly (ORPHA:220386, frequent); Midline interhemispheric variant of holoprosencephaly (ORPHA:93926, frequent); Lobar holoprosencephaly (ORPHA:93924, frequent); 1 more
- DLL1 (delta like canonical Notch ligand 1): Semilobar holoprosencephaly (ORPHA:220386, frequent); Midline interhemispheric variant of holoprosencephaly (ORPHA:93926, frequent); Lobar holoprosencephaly (ORPHA:93924, frequent); 1 more
- FBXL3 (F-box and leucine rich repeat protein 3): intellectual disability, short stature, facial anomalies, and joint dislocations (OMIM:606220, 1/8)
- FGF8 (fibroblast growth factor 8): Semilobar holoprosencephaly (ORPHA:220386, frequent); Midline interhemispheric variant of holoprosencephaly (ORPHA:93926, frequent); Lobar holoprosencephaly (ORPHA:93924, frequent); 1 more
- FGFR1 (fibroblast growth factor receptor 1): Semilobar holoprosencephaly (ORPHA:220386, frequent); Lobar holoprosencephaly (ORPHA:93924, frequent)
- FOXH1 (forkhead box H1): Semilobar holoprosencephaly (ORPHA:220386, frequent); Midline interhemispheric variant of holoprosencephaly (ORPHA:93926, frequent); Lobar holoprosencephaly (ORPHA:93924, frequent); 1 more
- GABBR2 (gamma-aminobutyric acid type B receptor subunit 2): neurodevelopmental disorder with poor language and loss of hand skills (OMIM:617903, 1/1)
- GAS1 (growth arrest specific 1): Semilobar holoprosencephaly (ORPHA:220386, frequent); Midline interhemispheric variant of holoprosencephaly (ORPHA:93926, frequent); Lobar holoprosencephaly (ORPHA:93924, frequent); 1 more
- GLI2 (GLI family zinc finger 2): Semilobar holoprosencephaly (ORPHA:220386, frequent); Midline interhemispheric variant of holoprosencephaly (ORPHA:93926, frequent); Lobar holoprosencephaly (ORPHA:93924, frequent); 1 more
- GRIA3 (glutamate ionotropic receptor AMPA type subunit 3): X-linked intellectual disability due to GRIA3 mutations (ORPHA:364028, occasional)
- KIF15 (kinesin family member 15): 21q22.11q22.12 microdeletion syndrome (ORPHA:261323, frequent)
- NODAL (nodal growth differentiation factor): Semilobar holoprosencephaly (ORPHA:220386, frequent); Midline interhemispheric variant of holoprosencephaly (ORPHA:93926, frequent); Lobar holoprosencephaly (ORPHA:93924, frequent); 1 more
- PER2 (period circadian regulator 2): advanced sleep phase syndrome 1 (OMIM:604348, very frequent)
- PLCH1 (phospholipase C eta 1): Alobar holoprosencephaly (ORPHA:93925, frequent)
- PRNP (prion protein (Kanno blood group)): Fatal familial insomnia (ORPHA:466, frequent)
- PSEN2 (presenilin 2): Alzheimer disease 4 (OMIM:606889)
- PTCH1 (patched 1): Semilobar holoprosencephaly (ORPHA:220386, frequent); Midline interhemispheric variant of holoprosencephaly (ORPHA:93926, frequent); Lobar holoprosencephaly (ORPHA:93924, frequent); 1 more
- RAI1 (retinoic acid induced 1): Smith-Magenis syndrome (ORPHA:819, frequent)
- SHH (sonic hedgehog signaling molecule): Semilobar holoprosencephaly (ORPHA:220386, frequent); Midline interhemispheric variant of holoprosencephaly (ORPHA:93926, frequent); Lobar holoprosencephaly (ORPHA:93924, frequent); 1 more
- SIX3 (SIX homeobox 3): Semilobar holoprosencephaly (ORPHA:220386, frequent); Midline interhemispheric variant of holoprosencephaly (ORPHA:93926, frequent); Lobar holoprosencephaly (ORPHA:93924, frequent); 1 more
- SMC1A (structural maintenance of chromosomes 1A): Semilobar holoprosencephaly (ORPHA:220386, frequent)
- SNRPN (small nuclear ribonucleoprotein polypeptide N): Angelman syndrome due to imprinting defect in 15q11-q13 (ORPHA:411515, occasional)
- STAG2 (STAG2 cohesin complex component): Semilobar holoprosencephaly (ORPHA:220386, frequent); Alobar holoprosencephaly (ORPHA:93925, frequent)
- STIL (STIL centriolar assembly protein): Semilobar holoprosencephaly (ORPHA:220386, frequent); Midline interhemispheric variant of holoprosencephaly (ORPHA:93926, frequent); Lobar holoprosencephaly (ORPHA:93924, frequent); 1 more
- TAF1 (TATA-box binding protein associated factor 1): intellectual developmental disorder, X-linked, syndromic 33 (OMIM:300966, 3/9)
- TELO2 (telomere maintenance 2): TELO2-related intellectual disability-neurodevelopmental disorder (ORPHA:488642, occasional)
- TGIF1 (TGFB induced factor homeobox 1): Semilobar holoprosencephaly (ORPHA:220386, frequent); Midline interhemispheric variant of holoprosencephaly (ORPHA:93926, frequent); Lobar holoprosencephaly (ORPHA:93924, frequent); 1 more
- UBE3A (ubiquitin protein ligase E3A): Angelman syndrome (OMIM:105830, 18/21); Angelman syndrome due to imprinting defect in 15q11-q13 (ORPHA:411515, occasional)
- WBP4 (WW domain binding protein 4): NEURODEVELOPMENTAL DISORDER WITH HYPOTONIA, FEEDING DIFFICULTIES, FACIAL DYSMORPHISM, AND BRAIN ABNORMALITIES (OMIM:620852, 4/5)
- ZIC2 (Zic family zinc finger 2): Semilobar holoprosencephaly (ORPHA:220386, frequent); Midline interhemispheric variant of holoprosencephaly (ORPHA:93926, frequent); Lobar holoprosencephaly (ORPHA:93924, frequent); 1 more

Further genes annotated to more specific terms (8):
- CHD8 (chromodomain helicase DNA binding protein 8)
- ADRB1 (adrenoceptor beta 1)
- OCA2 (OCA2 melanosomal transmembrane protein)
- GNS (glucosamine (N-acetyl)-6-sulfatase)
- NPSR1 (neuropeptide S receptor 1)
- TIMELESS (timeless circadian regulator)
- BHLHE41 (basic helix-loop-helix family member e41)
- PER3 (period circadian regulator 3)

Phenotype: Sleep-wake cycle disturbance
Any abnormality of an individual's circadian rhythm that affects the timing of sleeping and being awake is referred to as a sleep-wake disorder.
Identifier: HP:0006979
Synonyms: Internal-clock disorders; Sleep phase disturbance; Sleep-wake cycle disorders; Sleep-wake mistiming
Parent terms: is a Sleep disturbance
Child terms with annotated genes: Sleep-wake inversion (2); Early chronotype (4); Late chronotype (1); Shortened sleep phase (5)
